Kinase: NEK3 (NIMA related kinase 3)
Species: Homo sapiens
Database: KEA3, ARCHS4.coexp library
Content: genes co-expressed with the kinase across public RNA-seq samples

Co-expressed genes (300):
NPM1, SERINC5, TIMM17BP1, DPYSL2, CA14, HMGN3, DCAF4L2, LSM5, NSL1, PRDX3, ZNF280C, EIF4E, TMSB15A, GDI2, LRRCC1, CCNB1, CNMD, WNK3, DCP2, ZNF649, KNOP1, TMEM144, HMGB3, RPL7, TRIM71,
SUGT1, USP44, HAUS1, SSBP1, TIMCC, SGO1, PAFAH1B2, BUB1, LDHB, UBE2V2, CENPE, SKP1, SNRPE, GGCT, PSMA3, GTF2E1, FMNL2, SUMO1, PHC1, TLK1, FANCL, N4BP2, EXTL2, ETNK1, CBR4,
THOC1, SUCLA2, NANOG, CCT8, DCPH1, ZNF518A, SEMA6A, MRPL42, IGF2BP1, FKBP3, MORF4L1, DNA2, EXOSC8, XRN2, ORC3, GLDC, NUDT15, CACUL1, SRSF3, BCAT1, CXADR, ZFP42, MTPAP, PSAT1, LYPLA1,
MFAP2, CRIPTO3, PSMA2, RDX, TOMM5, ELMOD2, ZIC3, SAAL1, HIKESHI, NUF2, CALM2, ACTL6A, GINS1, MAPK1IP1L, ZNF732, CAPNS1P1, SLC25A13, CCNG1, ESD, ZNF93, ELOVL6, EEF1E1, BAG4, SET, KPNA2,
TRIM59, SRGAP2C, CIBAR1, SUPT16H, ARID3B, HELLS, RAN, GLMN, HACD3, SKIL, FREM1, STMN1, WDR12, CDC25C, EIF3M, CPSF3, SRSF6, ADH5, AK4, APOO, ANP32E, BNIP3P17, PDHB, GEMIN2, AK6,
DLGAP5, ENAH, BEX3, XRCC5, RBPMS2, SALL4, ATP5PO, TSPAN6, PFDN4, MPHOSPH6, SNRPF, LDB2, PPIL4, MSH2, PARP2, CEP162, NFYB, CENPK, RPF2, HIBCH, H2AZ1, SSB, MTF2, SLC39A10, KATNBL1P5,
PAK1IP1, ZNF738, CDK1, GGH, GTF3C6, CCNB2, TET1, SRP9, ACAA2, DPY30, KIT, TXNDC17, VRK1, DGKK, SKA3, PPP1CB, TCEAL8, NHSL1, ZNF195, SUV39H2, MTCH2, RPS26P30, GMNN, SARNP, CDC123,
PSMB5, ARHGAP19-SLIT1, SMARCA1, CSE1L, HNRNPA1, PSMB1, COPS8, PRPF40A, TMTC3, SMARCAD1, SRP14, ILF2, ZNF286A, PIGF, CCNC, TERF1, TMEM237, CKS1B, HDAC2, MRPS9, HSBP1, MDH1, NUDT10, PRTG, SNRPD1,
NGLY1, CRIPTO, NR6A1, MTA3, CSRP2, SNRPC, RPP30, TMEM14C, AASS, SLC16A1, CDCA7, POLR3G, ANKRD18CP, OSTC, BTF3L4, PAICS, TCEAL9, G2E3, NPY2R, HMGB1, CCDC138, KLHL23, SNRNP40, ZIC2, MRPL22,
RFC3, PARPBP, MIS18A, SINHCAF, LIN28B, TBL1XR1, NUP35, ACAT2, RARS2, MREGP1, NASP, SEM1, CFDP1, ETV4, MDK, TMEM97, DEPDC1B, CDCA2, MAD2L1, HSPD1, BARD1, MRPL13, CWC27, PSMA4, RPL5,
OR52E4, MRPL39, SLC7A3, RPL15, IQCK, SMC3, DDIAS, SLX4IP, SUMO2, GPC3, EMC2, LSM12, CTPS2, RBBP4, BEND3, WDR48, MARCKS, WDHD1, DMTF1, RBM41, RPS2P41, NAE1, PSMD14, FDFT1, CKAP2,
GULP1, IDH1, TMEM98, L1TD1, ZNF22, EIF2S3, MORF4L2, CNOT9, ZNF826P, NUP37, DPH5, VSIG10, RRP15, UGP2, CBY1, PAPSS1, BRCA2, CKS2, PTBP2, DDX3Y, RAD51AP1, MATN3, ECI2, STRN3, DCAF13
